# fatty acid omega-1 hydroxylase activity

Organism: Homo sapiens
Source: Gene Ontology annotations
Aspect: molecular function
Evidence codes: IEA electronic annotation

Catalysis of the reaction: an (omega-1)-ethyl fatty acid + O2 + reduced [NADPH--hemoprotein reductase] = an (omega-1)-hydroxy fatty acid + H+ + H2O + oxidized [NADPH--hemoprotein reductase].

Genes annotated directly: enables, IEA (8):
CYP2C9, CYP4B1, CYP4Z1, CYP1A1, CYP1A2, CYP2E1, CYP2U1, CYP2C19

Further genes annotated to more specific terms (1):
- CYP4F3 (cytochrome P450 family 4 subfamily F member 3)

Identifier: GO:0120502
Parent terms: is a oxidoreductase activity, acting on paired donors, with incorporation or reduction of molecular oxygen, reduced flavin or flavoprotein as one donor, and incorporation of one atom of oxygen
Child terms with annotated genes: long-chain fatty acid omega-1 hydroxylase activity (4); medium-chain fatty acid omega-1 hydroxylase activity (1)
